# amenorrhea

Organism: Homo sapiens
Source: Harmonizome dataset GeneRIF Biological Term Annotations
Set type: biological term
Association: gene-biological term associations from literature-supported statements describing functions of genes
Measurement: association by literature curation

Genes (16):
AMH, AR, BRCA1, FOXO3, FSHR, GHRL, GNRHR, INSL3, LEP, LEPQTL1, LHCGR, NPPB, NPY, NR5A1, PYY, TNFRSF11B
